Set: abcg1
Organism: Homo sapiens
Source: Harmonizome dataset GeneRIF Biological Term Annotations
Set type: biological term
Association: gene-biological term associations from literature-supported statements describing functions of genes
Measurement: association by literature curation
ATP-binding cassette, sub-family G (WHITE), member 1. The protein encoded by this gene is a member of the superfamily of ATP-binding cassette (ABC) transporters. ABC proteins transport various molecules across extra- and intra-cellular membranes. ABC genes are divided into seven distinct subfamilies (ABC1, MDR/TAP, MRP, ALD, OABP, GCN20, White). This protein is a member of the White subfamily. It is involved in macrophage cholesterol and phospholipids transport, and may regulate cellular lipid homeostasis in other cell types. Six alternative splice variants have been identified. [provided by RefSeq, Jul 2008] (NCBI Entrez Gene Database, 9619)

Genes (26):
ABCA1 ABCB1 ABCB6 ABCC1 ABCG1 ABCG2 ABCG4 ABCG5 ABCG8 APOA1 CAV1 CCL2 CETP CRP CYP2C8 GPS2 IGF1 LPL MIR128-2 NPC1 NR1H2 NR1H3 RXRA SCARB1 SREBF1
TGFB1
